# Alloxan BOSS

Organism: Homo sapiens
Source: Enrichr library DSigDB
Set type: genes related to a drug: targets, kinase assay hits, perturbation signatures and literature links
Resource: http://tanlab.ucdenver.edu/DSigDB/DSigDBv1.0/

Genes (23):
- ALB (albumin)
- BCL2 (BCL2 apoptosis regulator)
- CYCS (cytochrome c, somatic)
- DIANPH
- GAPDH (glyceraldehyde-3-phosphate dehydrogenase)
- GCG (glucagon)
- GCK (glucokinase)
- GPX1 (glutathione peroxidase 1)
- HSD11B1 (hydroxysteroid 11-beta dehydrogenase 1)
- IGFBP1 (insulin like growth factor binding protein 1)
- IL6 (interleukin 6)
- INS (insulin)
- INSR (insulin receptor)
- ISYNA1 (inositol-3-phosphate synthase 1)
- MAPT (microtubule associated protein tau)
- MPO (myeloperoxidase)
- OGT (O-linked N-acetylglucosamine (GlcNAc) transferase)
- SLC7A1 (solute carrier family 7 member 1)
- SOD1 (superoxide dismutase 1)
- TNF (tumor necrosis factor)
- USP1 (ubiquitin specific peptidase 1)
- USP2 (ubiquitin specific peptidase 2)
- VDR (vitamin D receptor)
